# imaginal disc-derived wing morphogenesis (GO:0007476)

Organism: Drosophila melanogaster
Source: FlyEnrichr library GO Biological Process 2018
Set type: genes annotated to a Gene Ontology biological process

Genes (140):
ab, alphaSnap, aos, ap, ara, arm, arr, ash2, ast, Atx-1, babo, bi, brk, brm, bs, Bx, by, cg, Chi, cic, Cip4, ck, corto, crol, CSN8,
ct, ctp, dachs, dally, Dd, Dg, Delta, Dll, dlp, Dr, ds, Duox, dve, dy, Dys, E(spl)m8-HLH, ed, Egfr, EloA, EloB, EloC, emc, en, f, Fhos,
fj, Fkbp14, flr, flw, fng, fog, ft, fw, fz, Galphas, gbb, GEFmeso, Grasp65, H, Hipk, Hs3st-B, Hs6st, hth, inv, jumu, kis, ksr, lft, lgs, lola,
ltl, m, mirr, Mkp3, mthl1, mwh, Myc, N, Nedd4, neur, nmo, Nost, p38b, pan, Past1, path, pcm, PDZ-GEF, Plzf, pnt, Ppat-Dpck, Ppcs, psq, ptc, px,
pygo, qua, Rabex-5, Raf, Rbfox1, Rho1, rl, S, salm, salr, sax, sbb, sca, sd, Ser, sfl, sgg, sha, shg, shn, slow, SMC3, Smox, smp-30, sn,
Spn88Ea, step, Su(dx), svr, tkv, tld, tx, upd1, upd3, Usp8, vg, vn, wg, wls, wmd
